Organism: Macaca mulatta
Source: Gene Ontology annotations
Aspect: biological process
Evidence codes: IBA biological aspect of ancestor; IEA electronic annotation

Genes annotated directly (1):
- ENPP2 (ectonucleotide pyrophosphatase/phosphodiesterase 2): involved in, IEA; IBA

Genes annotated directly: involved in, IEA (9):
- GDPD3 (glycerophosphodiester phosphodiesterase domain containing 3)
- LOC717517 (group 10 secretory phospholipase A2)
- PLA2G15 (phospholipase A2 group XV)
- PLA2G4A (phospholipase A2 group IVA)
- PLA2G5 (phospholipase A2 group V)
- PLA2G6 (phospholipase A2 group VI)
- PLA2G7 (phospholipase A2 group VII)
- PNPLA7 (patatin like phospholipase domain containing 7)
- PNPLA8 (patatin like phospholipase domain containing 8)

GO term: phosphatidylcholine catabolic process
The chemical reactions and pathways resulting in the breakdown of phosphatidylcholines, any of a class of glycerophospholipids in which the phosphatidyl group is esterified to the hydroxyl group of choline.
Identifier: GO:0034638
Synonyms: phosphatidylcholine breakdown; phosphatidylcholine catabolism; phosphatidylcholine degradation
Parent terms: is a phosphatidylcholine metabolic process; is a glycerophospholipid catabolic process
